Organism: Homo sapiens
Source: CellMarker 2.0
Tissue: Fetal liver
Condition: normal

Marker genes (5):
- ITGA2B (integrin subunit alpha 2b): experiment (PMID 32690901)
- GMFG (glia maturation factor gamma): experiment (PMID 32690901)
- PPBP (pro-platelet basic protein): experiment (PMID 34620862)
- PF4 (platelet factor 4): experiment (PMID 32690901)
- PTPRC (protein tyrosine phosphatase receptor type C): reported as CD45; experiment (PMID 32690901)

Cell type: Megakaryocyte, Fetal liver
Cell Ontology: CL:0000556
Papers: Comparative analysis of cell lineage differentiation during hepatogenesis in humans and mice at the single-cell transcriptome level. Cell research 2020 (PMID 32690901) | Efficient and precise single-cell reference atlas mapping with Symphony. Nature communications 2021 (PMID 34620862)
